Gene list: melancholia
Species: Homo sapiens
Database: Harmonizome dataset DISEASES Text-mining Gene-Disease Association Evidence Scores
Set type: disease
Association: gene-disease associations from automated text-mining of biomedical literature
Measurement: association by text-mining

Genes (31):
- TRH (thyrotropin releasing hormone)
- MAOA (monoamine oxidase A)
- CRH (corticotropin releasing hormone)
- POMC (proopiomelanocortin)
- PRL (prolactin)
- PLCB1 (phospholipase C beta 1)
- IFI30 (IFI30 lysosomal thiol reductase)
- GHRH (growth hormone releasing hormone)
- PEG10 (paternally expressed 10)
- ENDOG (endonuclease G)
- ALAS1 (5'-aminolevulinate synthase 1)
- SLC6A4 (solute carrier family 6 member 4)
- DTNBP1 (dystrobrevin binding protein 1)
- HNMT (histamine N-methyltransferase)
- TP73 (tumor protein p73)
- BDNF (brain derived neurotrophic factor)
- TF (transferrin)
- PHYH (phytanoyl-CoA 2-hydroxylase)
- BPI (bactericidal permeability increasing protein)
- HP (haptoglobin)
- SERPINA6 (serpin family A member 6)
- HPR (haptoglobin-related protein)
- RNASE2 (ribonuclease A family member 2)
- POLG (DNA polymerase gamma, catalytic subunit)
- DDC (dopa decarboxylase)
- PMEL (premelanosome protein)
- HTR1A (5-hydroxytryptamine receptor 1A)
- SERPINA1 (serpin family A member 1)
- HK1 (hexokinase 1)
- IL6 (interleukin 6)
- DRD2 (dopamine receptor D2)
